# midgut longitudinal visceral muscle primordium

Organism: Drosophila melanogaster
Source: FlyBase phenotype annotations (phenotypic class, or the anatomical structure affected)

A(n) primordium that develops into some embryonic/larval midgut longitudinal visceral muscle cell.

Genes whose perturbation gives this phenotype (1):
- LanB2 (Laminin B2): LanB2<knod> PMID:21387145

Identifier: FBbt:00006013
Parent terms: is a developing embryonic structure; is a primordium; part of longitudinal trunk visceral muscle primordium
